Phenotype: decreased defecation amount
Species: Mus musculus
Database: Mouse Genome Informatics, Mammalian Phenotype annotations of single-gene genotypes
Description: decrease in the amount of discharge of feces from the body
Identifier: MP:0012311
Synonyms: decreased defaecation amount
Parent terms: is a abnormal defecation amount

Genes whose perturbation gives this phenotype (3):
- Cldn17 (claudin 17): Cldn17<em#Prso>/Cldn17<em#Prso> PMID:35681477
- Mlxipl (MLX interacting protein-like): Mlxipl<tm1Kuy>/Mlxipl<tm1Kuy> PMID:29669261
- Npy6r (neuropeptide Y receptor Y6): Npy6r<tm1Hhzg>/Npy6r<tm1Hhzg> PMID:24411939
